SNU1
Homo sapiens, Harmonizome dataset CCLE Cell Line Gene Expression Profiles

disease: gastric carcinoma (Cell Line Ontology, CLO_0009094)

Set type: cell line
Association: gene-cell line associations by differential expression of gene across cell lines
Measurement: gene expression by microarray

High expression (361):
CCK, FAM182B, FLJ30679, FBLN2, BMP10, ARL2BP, SMNDC1, CCDC68, EBNA1BP2, FOXRED2, SPMIP10, PRUNE2, PLLP, NXF3, ENTPD6, GCNT1, ZC3HAV1L, MINDY2, TMEM65, HYAL6P, FASTKD5, NUDT9, PCSK9, PIWIL1, SOX6,
COMMD7, CYP4A11, TTLL9, UNC13A, TJP1, EML4, SYCE2, GZF1, ZNF641, CPED1, KLHL17, GLI2, NFE2L2, SLC47A1, TEX19, PDHB, CNTD1, AHCYL2, CBX6, HJURP, SHANK2-AS3, CITED2, PET117, KCTD6, SPR,
SMC3, MAGEC1, RNF145, B3GALNT1, OR1C1, NTMT1, STRIP2, KRTAP4-11, NET1, GJA3, SOSTDC1, SPRY2, POLN, DENND2D, LOC100505664, B3GALT1, ENOX1, ZDHHC8BP, SLC25A41, DDX46, NXT1, PLCE1, TEX35, IRX2, STAG3,
FHAD1, DKFZp434L192, SYDE1, SLC27A1, LOC113230, LONRF2, OTOS, POMP, MLIP, SLC38A4, PIGX, ACBD4, DNAJC28, SLC25A17, DLG4, ACTMAP, ASPNAT, OR51B6, RFK, OLA1, SPRY1, FRA10AC1, LDHD, FGF16, THBD,
ABCA17P, ZNF143, PRNT, A4GNT, TNFRSF11B, KLF2, TOE1, PEX11B, PIAS3, MAPK12, MRGPRX1, GLI1, HUS1B, CFHR2, RAB11A, CTDSP2, ZNF438, RASGEF1C, ACOT7, SPATA2L, IFNA8, CASP16P, POLR3GL, ARL5A, SPDYE1,
FABP6, FAM181A-AS1, LOC91450, ALKBH6, CRYGB, ZNF219, MZT2B, PCED1A, PPM1L, NPAS2, ID3, ZDHHC11, MASTL, ZNF90, PIAS1, FAM91A1, SNHG29, ADAM10, TRPV5, H2BW2, ZNF442, SFXN5, PRPS2, SSBP2, CAVIN2,
SSX1, CCDC140, CTDSP1, RABGGTB, LOC100507391, LOC284600, TEX14, GCFC2, DEFB121, CCDC142, GPATCH8, ADAM7, FTHL17, AUH, CEACAM8, NPRL3, H2AC4, CPNE2, IFNA5, RFPL2, ZFP2, XIRP2, TRERF1, TXNL1, ARRDC2,
GNAL, ZNF561, MYO5C, GPR83, CBX7, ZNF77, TKTL2, HEXIM2, LINC00458, SYNGR3, SMIM13, ZNF483, SPRYD7, METTL5, CRNN, TGFBR3, LTB4R2, KBTBD6, FITM2, LOC100505774, PBK, ITLN1, RAB12, DGCR5, ADAMTS9-AS1,
TEKT3, LOC100506675, CACNB4, CHAC2, EIF2S2, MYH3, BLTP3B, CYP21A2, MAPDA, CHI3L2, IFNW1, GARIN3, LOC729164, SMARCD3, XXYLT1, DUSP4, QNG1, LINC00589, ZNF473CR, PAQR3, NRSN2, LCMT2, VPS16, IFT54, SPRY4,
FOXP1, FOXE3, HAGHL, ECT2, TLE2, LOC100505685, TRBV7-3, DMRTC2, FSCN3, TLE6, FOXP1-IT1, UBALD1, PRR19, AOC3, CFH, SNAPC2, SAMD1, DRD4, ALLC, KANK3, FZD4, SPATA6, MAP3K8, SPMIP3, ZCWPW1,
TVP23A, MYEOV, DRC3, TMEM106C, CASP12, CD93, LINC00308, TASOR2, PHPT1, RBMS3, SF3B3, KRT76, CYB5B, LRFN3, TTTY14, IQCF2, ONECUT2, CST9, LOC285768, FAHD2A, CASKIN1, ZFP37, ADAM32, NFIC, TDRD9,
KIAA0232, ZNF239, IER5L, USP46, CCER1, MTHFD1L, TCF25, PRDX2, PRR7, ZRANB2-AS1, SLC25A21, EMX1, ALDH3A2, LOC100132735, AGER, CATSPER3, TPRKB, LOC157273, PP2D1, DMRTA2, HPR, GNL2, KLHL35, TSSK4, PLXNA1,
EHBP1L1, GADD45G, NFU1, APOBEC3B, ARL4C, TM2D1, RHBDL1, PRDM16, HDHD5, CPOX, CNBD2, PELI3, LINC00029, ADAMTS13, SAPCD2, AMOTL2, LOXL3, SLTM, KCNJ12, BEND2, LRP3, C9orf50, ATOH8, ANTKMT, FANCD2OS,
TSFM, ATPAF1, CNIH1, NACA4P, CAMK1, CNTLN, AKAIN1, RNF215, DDT, DCTN6, LGI4, NQO2, SERTAD3, ACADSB, FAM217B, KLF3, ALAS2, TTPA, CPT1A, PFKM, ANKMY2, BTBD1, LOC90834, TOB1, MBD6,
KLRC4, ZNF32-AS3, MTCL2, WTIP, NXF1, KIR3DL1, FBXO22, BMPR1A, BLTP3A, PDE7B, NDUFB10

Low expression (164):
CLCN3 LOC440028 TIMM17B AGBL5 PPP1R18 ZFP36 TMEM53 PLP2 JUNB NEU1 PM20D2 MGST3 UBXN8 AMT FAM161A ZNF518A PLEKHA2 PCDH20 PUDP ZNF10 HCG26 C8orf82 DBN1 IAH1 MMACHC
MGA OSBPL10 SQLE KIT SLC9A3-OT1 LRRCC1 KRCC1 SLC25A43 TRIB3 TRIM13 TGFB1 TTC13 SLC51A TRAF3IP2 PRKCD KBTBD7 RETREG3 SETD9 SEC31A NHSL3 OPN3 TMSB10 ATP2B4 ACP6 TMEM185B
ADD3 LY86 LYPD3 USP53 TNFRSF1B CCDC92 LRIF1 KIF3C BLVRA GCA PDLIM1 CCDC163 MFSD11 CHGA CAPN1 SLC38A1 CCDC54 LITAF LOC728175 STX3 LIMA1 LARP4B IFT70B LAMC1 CYB5A
TSIX ZMIZ2 CEP41 NEK3 C14orf39 ARHGEF3 AP1G2 DYNLT3 RGS14 HOTAIR E2F5 JARID2 SEL1L3 ST3GAL3 TPO OSBPL9 NRM SFXN3 CHMP1B FLNA GOSR2 PSMB8 NLRX1 NUDT19 TNS3
ITGBL1 CTNNBIP1 RBM11 DHTKD1 ADSS2 CSRP2 GLRX GLYR1 INS RCAN3 APH1B TTTY11 ZNF891 CABLES1 HYAL4 SLC18B1 NPBWR1 LOC729296 RASSF3 FAH PRDM5 PSG3 NUAK2 OPTN IFI30
RAB3D GABBR1 ALCAM CCNO PAWR BTN3A1 FNBP1L PAQR5 FGF10 TREML4 ZNF605 NICN1 RHOBTB3 TMEM54 ZFTRAF1 LOC339568 TFF1 KRTAP2-2 ZNF827 DNAJC4 EDEM3 SLC67A1-AS CGNL1 ADAM3A CDK13
KRABD3 FNDC5 PGLYRP1 AGA RNF175 ZHX2 SLC35F2 NAA40 ARMCX3 IKZF4 MLLT11 CFAP276 LRP12 PCMTD1
